Gene list: PMC8086250-jmedgenet-2019-106739supp001.xlsx-Supp Table 6-Supplementary Table 6 Number Of Uncommon Missense Variants MAF 0 01 Detected In Cases And Controls By Gene MAF
Species: Homo sapiens
Database: Enrichr library Rummagene transcription factors
Study: PMC8086250
Set type: gene sets mined from supplementary tables of open-access papers
Resource: https://rummagene.com/

Genes (63):
FANCI, REV3L, FANCG, RAD54B, RIPK3, PSG3, CNKSR1, PTX3, SNRNP200, SMC1A, PTGER3, RAD52, FANCA, MMRN1, CEACAM6, PARP1, SMG5, LIG4, ZFHX3, WNT5A, ALKBH3, RDM1, PALB2, UHRF2, SLX4,
PHF20L1, PIK3C2G, FANCE, PSG8, RECQL, DNAJB4, UPK2, BUB1B, SPHK1, C6, CEACAM1, PSG9, SULT1C2, FANCC, POLK, KNTC1, ANAPC2, OSGIN1, PAK4, EXO1, MKNK2, RNASEL, XRCC1, GTF2H4, PSG7,
PSG1, FANCD2, CHEK2, GANC, DUOX1, POLE, PSG6, PSG4, CEACAM7, FANCB, NAT10, FBXO10, CEACAM5
